Relations of Homo sapiens MAN2B2 in curated interaction databases, through Pathway Commons

MAN2B2 interacts with ADAMTS12 (BioGRID) [PMID 33961781]; ALPP (BioGRID) [PMID 33961781]; APPBP2 (IntAct/BioGRID) [PMID 32296183]; C1QB (BioGRID) [PMID 33961781]; C1QTNF9B (BioGRID) [PMID 33961781]; C1orf54 (BioGRID) [PMID 33961781]; CBLN4 (BioGRID) [PMID 33961781]; CCDC74A (BioGRID) [PMID 33961781]; CELA2B (BioGRID) [PMID 33961781]; CISD2 (IntAct/BioGRID) [PMID 32296183]; CLGN (BioGRID) [PMID 33961781]; CPLX4 (IntAct/BioGRID) [PMID 32296183]; CREB3L1 (IntAct/BioGRID) [PMID 32296183]; CRISP2 (BioGRID) [PMID 33961781]; CSAG1 (IntAct) [PMID 32761762]; CSN1S1 (BioGRID) [PMID 33961781]; DDX28 (BioGRID) [PMID 33961781]; DNAJB9 (BioGRID) [PMID 33961781]; DNASE1L1 (BioGRID) [PMID 33961781]; DPEP2 (BioGRID) [PMID 33961781]; DUX3 (BioGRID) [PMID 33961781]; EDN3 (BioGRID) [PMID 33961781]; FBXO2 (BioGRID) [PMID 33961781]; FBXO6 (IntAct/BioGRID) [PMID 22268729, 26186194, 28514442, 33961781]; FCGR3B (BioGRID) [PMID 33961781].
MAN2B2 interacts with FIBIN (BioGRID) [PMID 33961781]; FKBP7 (IntAct/BioGRID) [PMID 32296183]; FSTL4 (BioGRID) [PMID 33961781]; FUCA2 (IntAct/BioGRID) [PMID 28514442, 33961781]; GGH (BioGRID) [PMID 33961781]; GPX8 (IntAct/BioGRID) [PMID 32296183]; HNRNPL (BioGRID) [PMID 28611215]; IDS (BioGRID) [PMID 33961781]; IGF2R (BioGRID) [PMID 33961781]; IGLL5 (BioGRID) [PMID 33961781]; IL5RA (BioGRID) [PMID 33961781]; KCNK5 (IntAct/BioGRID) [PMID 32296183]; KLK15 (BioGRID) [PMID 33961781]; KLK2 (BioGRID) [PMID 33961781]; KPNA4 (IntAct) [PMID 33060197]; KRTAP3-2 (IntAct/BioGRID) [PMID 32296183]; LCN6 (BioGRID) [PMID 33961781]; LIME1 (IntAct/BioGRID) [PMID 32296183]; LIPG (BioGRID) [PMID 33961781]; LY86 (BioGRID) [PMID 33961781]; LYPD4 (BioGRID) [PMID 33961781]; LYZL1 (BioGRID) [PMID 33961781]; MANEA (BioGRID) [PMID 33961781]; MFAP4 (BioGRID) [PMID 33961781]; NAAA (IntAct/BioGRID) [PMID 26186194, 28514442, 33961781].
MAN2B2 interacts with NCR3 (BioGRID) [PMID 33961781]; NXPH3 (BioGRID) [PMID 33961781]; ODAPH (IntAct/BioGRID) [PMID 28514442, 33961781]; PI15 (BioGRID) [PMID 33961781]; POM121L1P (BioGRID) [PMID 33961781]; PRG2 (BioGRID) [PMID 33961781]; PRR14 (IntAct/BioGRID) [PMID 28514442, 33961781]; SDF2L1 (BioGRID) [PMID 33961781]; SIAE (IntAct/BioGRID) [PMID 26186194, 28514442]; SIRPD (BioGRID) [PMID 33961781]; SLURP1 (BioGRID) [PMID 33961781]; SPANXN4 (BioGRID) [PMID 33961781]; SPN (BioGRID) [PMID 33961781]; TCF7 (BioGRID) [PMID 33961781]; TCTN1 (BioGRID) [PMID 33961781]; TGOLN2 (BioGRID) [PMID 35696571]; TM2D3 (BioGRID) [PMID 33961781]; TMEM87A (BioGRID) [PMID 33961781]; TRGV3 (BioGRID) [PMID 33961781]; TSHR (BioGRID) [PMID 33961781]; UQCC1 (BioGRID) [PMID 33961781]; WDR25 (BioGRID) [PMID 33961781].